Organism: Homo sapiens
Source: Rat Genome Database disease ontology annotations
Evidence codes: EXP inferred from experiment; IAGP association of genotype and phenotype

Genes annotated directly (1):
- NHEJ1 (non-homologous end joining factor 1): EXP from CTD; IAGP from ClinVar; IAGP from OMIM; 2 more

Disease: severe combined immunodeficiency 124
A severe combined immunodeficiency that is characterized by the onset of recurrent infections in infancy or early childhood and that has material basis in homozygous or compound heterozygous mutation in the NHEJ1 gene on chromosome 2q35.
Identifier: DOID:0061090
Synonyms: CERNUNNOS-XLF DEFICIENCY; IMD124; Immunodeficiency 124; NHEJ1 Syndrome; SCID, Autosomal Recessive, T Cell-Negative, B Cell-Negative, NK Cell-Positive, with Microcephaly, Growth Retardation, and Sensitivity to Ionizing Radiation; Severe Combined Immunodeficiency with Microcephaly, Growth Retardation, and Sensitivity to Ionizing Radiation
Parent terms: is a autosomal recessive disease; is a microcephaly; is a severe combined immunodeficiency; is a Growth Disorders
